# 4-aminobutyrate transaminase activity (GO:0003867)

Organism: Homo sapiens
Source: miEAA, GO Annotations indirect mature

microRNAs (13):
- hsa-miR-143-3p
- hsa-miR-3188
- hsa-miR-335-5p
- hsa-miR-4520-2-3p
- hsa-miR-4520-3p
- hsa-miR-4529-3p
- hsa-miR-4709-3p
- hsa-miR-4770
- hsa-miR-516a-3p
- hsa-miR-516b-3p
- hsa-miR-6088
- hsa-miR-7162-5p
- hsa-miR-7850-5p
